Organism: Sus scrofa
Source: miEAA, miRBase Seed family mature

microRNAs (2):
- ssc-miR-125a
- ssc-miR-125b

microRNA set: CCCUGAG
